# Suicide attempt

Organism: Homo sapiens
Source: DisGeNET, all sources
Class: Injury or Poisoning

Score 0.1 to 0.3 (31):
- PDE4B (phosphodiesterase 4B)
- PTH2R (parathyroid hormone 2 receptor)
- RARRES2 (retinoic acid receptor responder 2)
- CAPN15 (calpain 15)
- SLC4A4 (solute carrier family 4 member 4)
- PROM1 (prominin 1)
- GPC6 (glypican 6)
- FAM13A (family with sequence similarity 13 member A)
- KCNMB2 (potassium calcium-activated channel subfamily M regulatory beta subunit 2)
- GPHN (gephyrin)
- KAZN (kazrin, periplakin interacting protein)
- ABCA5 (ATP binding cassette subfamily A member 5)
- RBFOX2 (RNA binding fox-1 homolog 2)
- ABI3BP (ABI family member 3 binding protein)
- COMMD10 (COMM domain containing 10)
- WDR12 (WD repeat domain 12)
- PCDH15 (protocadherin related 15)
- GRTP1 (growth hormone regulated TBC protein 1)
- CARF (calcium responsive transcription factor)
- LRRTM4 (leucine rich repeat transmembrane neuronal 4)
- CCDC170 (coiled-coil domain containing 170)
- TMEM132C (transmembrane protein 132C)
- ADAMTSL1 (ADAMTS like 1)
- FGD4 (FYVE, RhoGEF and PH domain containing 4)
- KLHL23 (kelch like family member 23)
- FER1L6-AS2 (FER1L6 antisense RNA 2)
- OTUD7A (OTU deubiquitinase 7A)
- PGBD4 (piggyBac transposable element derived 4)
- ARL5B (ARF like GTPase 5B)
- FER1L6 (fer-1 like family member 6)
- LINC02188 (long independently transcribed non-coding RNA 2188)

UMLS: C0038663
